# BIOCARTA_RAN_PATHWAY

Organism: Homo sapiens
Source: MSigDB 2026.2.Hs, BioCarta pathways

Cycling of Ran in nucleocytoplasmic transport

Members (5):
RAN, RANBP1, RANBP2, RANGAP1, RCC1
